# Influenza B virus (B/Memphis/12/97) NS protein

Organism: Homo sapiens
Source: Enrichr library Virus-Host PPI P-HIPSTer 2020
Set type: human proteins that interact, or are predicted to interact, with a virus or viral protein
Resource: http://phipster.org/

Genes (75):
YWHAG, BAG1, AXIN1, RAF1, ATM, YWHAQ, TFG, UBL4A, UBQLN3, YWHAZ, SPTAN1, HSPA4, CHUK, RBL2, SRC, UBQLN1, BAG3, RAD23B, APP, GSK3B, RPS27A, UHRF2, FAF1, YOD1, EZR,
ISG15, UBD, RBCK1, SUMO2, NFATC2IP, GRB2, HSPA8, USP48, CDK2, UBLCP1, YWHAH, YWHAE, YWHAB, PARD6B, USP14, BAG6, STAT1, UBQLN4, TECR, IQUB, ACBD7, SUMO3, MSN, UBL4B, UHRF1,
EP300, CTNNB1, FBXO7, HERPUD1, TARS1, UBL5, STAT3, HGS, SQSTM1, UBB, USP19, UBTD1, TMUB1, RAD23A, RB1, UBA52, UBQLNL, NBR1, TBCEL, SUMO1, UBC, SFN, UBL7, RBL1, UBXN1
